# PMC12400069-CAS-116-2427-s001.pdf-3-ZNF684_ZNF684

Organism: Homo sapiens
Source: Harmonizome dataset Rummagene Transcription Factor Associations 2026
Set type: transcription factor
Association: gene-transcription factor associations from automated text-mining of biomedical literature
Measurement: association by text-mining

Genes (14):
- ARID3B (AT-rich interaction domain 3B)
- FEV (FEV transcription factor, ETS family member)
- GLMP (glycosylated lysosomal membrane protein)
- HOPX (HOP homeobox)
- NFYB (nuclear transcription factor Y subunit beta)
- NR1H3 (nuclear receptor subfamily 1 group H member 3)
- ZIC3 (Zic family zinc finger 3)
- ZNF251 (zinc finger protein 251)
- ZNF460 (zinc finger protein 460)
- ZNF484 (zinc finger protein 484)
- ZNF570 (zinc finger protein 570)
- ZNF581 (zinc finger protein 581)
- ZNF649 (zinc finger protein 649)
- ZNF677 (zinc finger protein 677)

Study: PMC12400069
